Gene list: Parabrachial nucleus, lateral division, dorsal lateral part
Species: Mus musculus (genes given as human orthologs)
Database: Harmonizome dataset Allen Brain Atlas Adult Mouse Brain Tissue Gene Expression Profiles
Set type: tissue
Association: gene-tissue associations by differential expression of gene across tissues
Measurement: gene expression by in situ hybridization

High expression (464):
TAMM41, ME1, ATXN7, CSF3R, COXFA4L2, ERRFI1, RPGRIP1L, PYGL, IL12A, LILRB4, CRYGB, ITGA8, RAD21, ZNF526, EIF2AK2, HTRA4, PPP2R5B, SALL2, OAS2, WDFY2, TMEM150B, NUP54, H2BW2, C3AR1, PDRG1,
SIMC1, WDR54, PSIP1, KPNA7, VSX1, FAM221B, ZCCHC4, METTL16, LPCAT2, ENPP4, AGK, TBC1D5, FIRRM, HNRNPR, HNRNPL, KCNK5, TBP, KLK10, SMARCAL1, CFL2, ATP2B3, NOP14, KRT40, DRD5, POLG2,
STAG2, CXXC4, S100A13, PHTF1, PCDHGC4, OGG1, FTO, MCOLN3, IL40, NAP1L5, SMIM1, PARD3B, DNTTIP1, RC3H1, STBD1, C8A, CYB5R2, DNASE1, USF3, SPATS2L, SHROOM4, PHF8, PHF1, LRRC75B, CCDC6,
DNAJC13, DYNLT1, MAPKBP1, HIGD1A, HOXC8, ZNF219, SOS1, SPACA3, BTNL9, CAD, DNAJC12, CENPC, CIMIP4, DTNB, KRT39, PLPP4, SOCS5, LRRC24, KANSL3, APOH, PEG3, PTPRC, CCDC198, ADIPOR1, RPS20,
LOC101929469, ZNF449, S100A14, EPB41L4A, CXCR3, WTAP, NUP210L, PROP1, PRM3, BNIP5, DVL1, SEM1, RNF112, PAX5, EDEM3, PRKAA1, MED12L, CDK6, NSUN4, SAFB2, SYT5, HMCN1, BBS2, SARNP, RUNDC3B,
UPK2, IFTAP, DCAF15, RIPOR3, SLC35E1, HERPUD2, SH3RF2, FCHSD1, MAZ, NEK3, SLC39A7, RWDD1, CITED1, OPTC, NFATC2, PPP1R26, RPS4Y1, TM9SF2, COMMD7, TMX3, PRICKLE3, AMIGO3, MZT1, MAX, ROBO3,
GDPD1, POLR3D, HPSE, ATXN3, ARL4C, KRABD3, RECQL, IGFBP1, DGKZ, B3GALNT2, SMAD9, RERE, CERS1, PCED1A, SMAD2, WFDC8, ZNF235, RICTOR, GOPC, SNRPD1, GPR180, DDX51, CCDC177, ITPRIPL2, C5orf15,
SPAG11B, CASQ2, MAGEA10, IKBIP, CALCB, PCP2, GJA5, TJP2, GPR137C, THRAP3, HEATR5A, SCRG1, NFE2L3, SH2D6, PTK6, EN2, GIGYF1, SH3TC1, C5orf63, RIMKLB, NUB1, P2RY13, KLHL1, IFT43, SLC9A3,
TXNL4A, MYL9, CEP295, ORAI3, NPAS3, TSKS, TACR2, LARP4B, MUSTN1, LRCH4, PCDHGB4, HEATR5B, GGPS1, LRAT, FAR2, CBLN1, FLII, DIPK2A, ESM1, KLF8, NUDT2, IGLON5, CLPB, SQLE, NEU3,
SAXO5, EIF4E, APPL2, LPCAT3, PRSS57, ACOT2, TCF7L1, TFIP11, FMC1, SPRY3, CDX4, MTSS2, CCPG1, LOC100129924, NEUROD1, SLC4A4, PRKG1, BCLAF1, DCUN1D5, HBEGF, TNNI3, ALG10, CEP76, DTWD2, S100A1,
SYNDIG1, POR, GNG13, SVEP1, NDUFB4, CADM3, SEPTIN2, WDR59, NTAN1, BLOC1S5, GDF10, SUN3, OR5AR1, ATP2A3, TMCO6, NAXE, ODF2, SYNE1, KCTD18, ETF1, DAP, LOC100507656, JMJD6, CFAP184, GPATCH11,
SNRK, CEP57L1, LTBP1, TIMP4, ZKSCAN1, GPR63, ZNF780B, SLC22A4, OVOS2P, ARFRP1, ATP6V1G3, B3GNT5, GSKIP, MMS22L, SLC6A2, DIAPH1, LHFPL4, SAMD8, PCDHAC2, LIN28A, ARRB1, TMEM71, LILRA5, ATP1B2, TPRG1L,
MRPL16, MRFAP1, PIK3CA, MUC5B, USP6NL, FCHSD2, IRX4, IRAK1BP1, PROX2, FABP2, CDKN1B, GRID2, ASTN2, CEP295NL, TREML1, CHN2, PPP1R18, RASA3, ZIK1, LUC7L2, HDDC2, NUMA1, SLC29A2, FIGNL1, RPS6KA1,
NEK2, LALBA, OTOP3, STK17B, PTOV1, GJD4, FAM107A, EPHB1, FGD1, ATN1, ZNF787, RBM8A, MAF1, LHPP, ZCCHC2, ZNF329, BTBD2, GPR39, FAM107B, DHX35, PIGG, SETD1A, ARMH1, ZBTB46, SMARCD2,
LGI4, PLXDC1, MAB21L1, RPRD1B, FGF7, C1orf21, CDKN3, PHF3, CLEC4M, LHX1, COL1A2, ST3GAL2, APLN, CBLL1, TAF1C, HCFC1R1, ZNF335, MTUS1, RNF19B, SH3TC2, GPC2, IQCB1, OR4D6, RFX4, KRT27,
ARHGAP31, AFF4, CYTH3, TEX264, TESPA1, SCRT2, CWF19L2, ST8SIA2, ASRGL1, SEPHS2, FBXO24, BUD23, RWDD4, TMBIM1, RPTOR, PDE5A, KY, NCAM1, POMT1, PRR5L, RPS8, CRTAM, TIPE2, GPSM1, ELP5,
AIDA, CNR1, RNF25, EN1, ATP9A, HIPK2, SLC2A2, PIEZO2, DPM2, EIF3E, PCGF3, CLDN17, MAN2A2, SMG1, GAREM2, HSD11B1, RDH11, PNN, PCSK6, CHD7, ABLIM1, TSEN15, PHETA2, NHEJ1, FAM151B,
TRPM8, CFAP410, PPL, STAC, SKIC3, NYAP1, ZC3HAV1, GPLD1, FAM181B, TNKS, COPG1, CALB2, PALLD, DDX17, CHPF2, FKBP8, FOXP4, OR1J1, ITPRID1, CDC42EP4, PRPF8, ZNF266, LRRC52, ZNF551, ATP6V1C1,
BRWD3, DPF3, ADGRG6, NREP, MAP7D3, GALNT5, MGAT4C, HPS6, MYORG, FHIT, EIF1AX, KLF11, POGK, MMP24

Low expression (317):
OR2T6 SURF6 AP5M1 PLPP2 OR4C45 TIMM22 PDC CLEC4G SMTNL2 SPATA7 PIGW CCDC182 TRPM6 PPP1CA QPRT DPM3 NEMP1 C10orf62 VPS16 TMEM248 GBP7 TAPBPL NPM3 TMEM209 VKORC1
CNMD ZNF416 SEC16A FOXG1 SNRPD2 MPG ANXA13 CTSK PLAC1 VPS54 HAO2 SH3RF3 MTMR6 KCNH6 CNGA1 TEX36 TRAK2 SARDH SEC63 NAA60 METTL22 SDS SFXN2 KPRP CATSPERZ
ALG9 FZD2 RIOK1 CIMAP1C TARM1 EEFSEC ATP6V1E1 MTMR10 GMNC BCL2L2 C1D OR1L6 MYPN IFIT1B GTF3C5 MAPK1IP1L GLIPR2 AP3B1 SLC12A7 ARHGAP30 NKAIN2 SLC25A32 TIPARP MUSK CXCL17
ISY1-RAB43 ADAT1 ABL2 ANGEL2 ZNF786 EFTUD2 SHMT1 CYP3A5 C16orf96 MKRN1 A3GALT2 GEMIN5 NECTIN2 STMND1 IFT56 SPRYD4 ANO2 GLMP G6PC1 TPP2 KIF23 GALC AVPR2 ZFP42 AURKC
SGIP1 NXPH2 TAF7L KDM8 EGR4 ADAMTS6 FILIP1 TNFAIP2 THRB COMMD3-BMI1 MFSD2B COQ8B DCLRE1C EVI2B TMEM160 ACOT8 ZSCAN12 OR8D4 PCK1 VPS51 RASSF7 ACVR1C TIPE1 MAGT1 SYN1
SCN7A CCS NOP16 TRIP13 ZDHHC4 PKP4 ADAMTS20 SLC4A1 EXTL1 PRDM9 TNPO3 ELAVL1 RFXANK CD86 HDGFL2 SLC26A2 ADAM21 UQCC6 MAPK1 ZNF623 BDKRB2 PGAM1 SERP1 KLHL32 ABCF1
CDC14B TWF2 EXOC7 WDSUB1 TLR9 GAS2L3 ZMYND8 C19orf25 LRMDA CFAP68 TRIB3 IBA57 AZIN1 ERN2 RYBP VPS4A NEURL2 CIAO3 ZNF365 KIFAP3 LOC102723899 KCNE4 EIF4ENIF1 UTP25 CCNJ
MIOS MPZL3 EFCAB7 IL18BP FAM234B PPP2R1A PKD1L2 FANCE EIF2B4 EIF4EBP3 NUP155 NAA16 SLC16A5 DDX3X ECSIT PGK2 ROS1 ANKRD46 CASP8AP2 UQCRQ CYP1A2 TAX1BP1 TEX44 SLC35B3 NRARP
MAP3K11 LANCL2 BTK PRKCB PELI1 GAS2L1 LIN9 FREY1 PROX1 TMEM114 FSCN1 PGM2 GASK1A IL4 CSRNP2 MAML3 SPATA24 HSPA4 C6orf15 SPMIP5 RNF2 TLCD2 NEURL4 ST3GAL1 PCGF1
SLC5A8 ETNK2 CUZD1 PATE2 OR6A2 TERB1 KLHL34 CNOT8 SNTB2 SIDT1 CDC42EP5 MB GPC4 ZBED3 TRAM2 C2CD4C CRABP2 TSEN34 TOR1A MICU2 PRPF40B EPB42 ZFP3 STXBP2 SEH1L
HSD17B10 USB1 SRPX NT5C2 ASPDH SRBD1 FZD6 CCDC78 ZBTB16 IFI35 PPP1R3A CCNH CINP DEPTOR NFATC2IP MRPS23 NRROS LMO7 OR2T1 ARX MTARC2 CRTAC1 DNASE2 MYL12B DYNC2I1
PIK3C2A UBE2O C12orf60 MED7 ARL11 PTGFR WDR17 IL34 C1QTNF9B PLEK2 EAF2 GPX8 TOR4A ZXDC JMJD4 PLA1A POC1A MBL2 SOX18 DHFR TMEM53 NADSYN1 ITGAM RNF40 EHD2
ARHGAP25 PPEF2 PSMB8 ZDHHC5 CHEK1 ZC3H12B PAICS WIPF1 C11orf24 ANKRD28 PHKA2 TFDP2 RAG1 ALDH3B1 TRMT6 CFAP418 PFKL
